Organism: Homo sapiens
Source: miEAA, miRTarBase mature

microRNAs (66):
- hsa-miR-24-3p
- hsa-miR-6499-3p
- hsa-miR-499b-3p
- hsa-miR-6843-3p
- hsa-miR-4757-5p
- hsa-miR-490-3p
- hsa-miR-6731-5p
- hsa-miR-6744-3p
- hsa-miR-2278
- hsa-miR-8085
- hsa-miR-149-3p
- hsa-miR-4728-5p
- hsa-miR-6788-5p
- hsa-miR-588
- hsa-miR-4468
- hsa-miR-4435
- hsa-let-7d-5p
- hsa-miR-658
- hsa-miR-4715-3p
- hsa-miR-4778-5p
- hsa-miR-519e-5p
- hsa-miR-6878-5p
- hsa-miR-377-5p
- hsa-miR-7106-5p
- hsa-miR-4701-5p
- hsa-miR-4742-3p
- hsa-miR-7851-3p
- hsa-miR-6848-3p
- hsa-miR-3686
- hsa-miR-221-5p
- hsa-miR-515-5p
- hsa-miR-3928-5p
- hsa-miR-6131
- hsa-miR-127-5p
- hsa-miR-25-5p
- hsa-miR-6883-5p
- hsa-miR-3663-5p
- hsa-miR-5695
- hsa-miR-6516-5p
- hsa-miR-3187-3p
- hsa-miR-548s
- hsa-miR-6878-3p
- hsa-miR-30c-1-3p
- hsa-miR-4755-3p
- hsa-miR-455-3p
- hsa-miR-1227-3p
- hsa-miR-3192-5p
- hsa-miR-3922-3p
- hsa-miR-6806-3p
- hsa-miR-4537
- hsa-miR-519d-5p
- hsa-miR-6758-3p
- hsa-miR-425-5p
- hsa-miR-455-5p
- hsa-miR-149-5p
- hsa-miR-3176
- hsa-miR-499a-3p
- hsa-miR-6086
- hsa-miR-100-3p
- hsa-miR-8073
- hsa-miR-30c-2-3p
- hsa-miR-625-5p
- hsa-miR-6799-5p
- hsa-miR-6785-5p
- hsa-miR-4781-3p
- hsa-miR-6871-5p

microRNA set: PRR13
